# BCGosis

Organism: Homo sapiens
Source: Human Phenotype Ontology gene annotations

Distant, or disseminated infection with Bacillus Calmette-Guerin (BCG) following vaccination associated with failure to contain thebacillus Calmette-Guerin (BCG) following vaccination leading to spread of BCG to many sites in the body. The tuberculosis vaccine BCG contains live attenuated Mycobacterium bovis.

Genes with this phenotype in their diseases (10):
- IL12RB1 (interleukin 12 receptor subunit beta 1): Mendelian susceptibility to mycobacterial diseases due to complete IL12RB1 deficiency (ORPHA:319552, very frequent)
- REL (REL proto-oncogene, NF-kB subunit): immunodeficiency 92 (OMIM:619652, 1/1)
- MCTS1 (MCTS1 re-initiation and release factor): immunodeficiency 118 (OMIM:301115, 4/5)
- ZNFX1 (zinc finger NFX1-type containing 1): immunodeficiency 91 and hyperinflammation (OMIM:619644, 1/4)
- IFNG (interferon gamma): immunodeficiency 69 (OMIM:618963, 1/2)
- TBX21 (T-box transcription factor 21): immunodeficiency 88 (OMIM:619630, 1/1)
- RORC (RAR related orphan receptor C): autosomal recessive mendelian susceptibility to mycobacterial diseases due to complete RORgamma receptor deficiency (OMIM:616622, 6/7)
- MAP3K14 (mitogen-activated protein kinase kinase kinase 14): immunodeficiency 112 (OMIM:620449, 2/2)
- CYBB (cytochrome b-245 beta chain): X-linked Mendelian susceptibility to mycobacterial diseases due to CYBB deficiency (OMIM:300645, 6/7)
- IRF1 (interferon regulatory factor 1): immunodeficiency 117 (OMIM:620668, 1/2)

Genes in whose patients this phenotype was looked for and not seen (1):
- RFX5 (regulatory factor X5): MHC class II deficiency 3 (OMIM:620816, 0/3)

Identifier: HP:0020087
Synonyms: BCGiosis; Disseminated Bacillus Calmette-Guerin infection
Parent terms: is a BCG-associated disease
